Compound: CARBETAPENTANE CITRATE
Species: Homo sapiens
Database: DGIdb

Targets (6):
- CYP3A4 (cytochrome P450 family 3 subfamily A member 4): DTC
- KCNH2 (potassium voltage-gated channel subfamily H member 2): DTC
- SIGMAR1 (sigma receptor chaperone 1): agonist; ChEMBL
- CYP2D6 (cytochrome P450 family 2 subfamily D member 6 (gene/pseudogene)): DTC
- KDM4A (lysine demethylase 4A): DTC
- PLIN1 (perilipin 1): DTC
